GO term: nuclear receptor binding
Species: Gallus gallus
Database: Gene Ontology annotations
Description: Binding to a nuclear receptor protein. Nuclear receptor proteins are DNA-binding transcription factors which are regulated by binding to a ligand.
Identifier: GO:0016922
Synonyms: ligand-dependent nuclear receptor binding; nuclear hormone receptor binding
Parent terms: is a RNA polymerase II-specific DNA-binding transcription factor binding
Child terms with annotated genes: nuclear estrogen receptor binding (20); nuclear progesterone receptor binding (5); nuclear glucocorticoid receptor binding (6); nuclear vitamin D receptor binding (6); nuclear retinoic acid receptor binding (11); nuclear thyroid hormone receptor binding (15); nuclear androgen receptor binding (18)
Aspect: molecular function
Evidence codes: IBA biological aspect of ancestor; IEA electronic annotation

Genes annotated directly (7):
- NCOA2 (nuclear receptor coactivator 2): enables, IEA; IBA
- NR0B2 (nuclear receptor subfamily 0 group B member 2): enables, IBA
- TACC2 (transforming acidic coiled-coil containing protein 2): enables, IBA; IEA
- SMARCE1 (SWI/SNF related, matrix associated, actin dependent regulator of chromatin, subfamily e, member 1): enables, IBA; IEA
- JUP (junction plakoglobin): enables, IBA
- NCOA3 (nuclear receptor coactivator 3): enables, IEA; IBA
- CTNNB1 (catenin beta 1): enables, IBA; IEA

Genes annotated directly: enables, IEA (23):
ACTN4, ARID1A, BCAS3, BUD31, CRY1, CRY2, EP300, HIF1A, MED1, MYOD1, NCOA1, NCOA7, NCOR1, NRIP1, NSD1, PROX1, SIRT1, SLC30A9, SNW1, TADA3, TCF7L2, TRIM24, TRIP4

Further genes annotated to more specific terms (56):
NCOA6, BRD8, NR4A3, DDX5, MED4, A0A8V0ZU65, CNOT1, MED24, A0A8V0ZYL9, PPARGC1B, PKN3, TAF7, RXRA, HSPA2, A0A8V0XAB0, KDM1A, MED16, LATS1, LCOR, GTF2H1, SMARCA4, DCAF1, MED12, YWHAH, KDM3A,
MED1L, KDM4C, DCAF13, PPID, FOXP1, TMF1, VDR, HSP90AA1, DDX54, TAF10, RNF6, ESR1, NKX3-1, MED17, ARID5A, TOB2, PARK7, CTBP2, THRAP3, NR4A1, RARA, ZNF366, ATP5I, CALR, PTGES3,
RNF14, WBP2, MMS19, ACACA, PRKCB, STRN
